Regulator: TRIM31 (tripartite motif containing 31)
Species: Homo sapiens
Database: RegNetwork

Targets (4):
TRIM23, TRAF2, TRIM31, MAGEA1
